# protein localization to perinuclear region of cytoplasm

Organism: Sus scrofa
Source: Gene Ontology annotations
Aspect: biological process
Evidence codes: IEA electronic annotation

A process in which a protein is transported to, or maintained in, a location within the perinuclear region of the cytoplasm.

Genes annotated directly: involved in, IEA (7):
AKTIP FHIP1A FHIP1B HOOK2 RNF26 SEPTIN14 SQSTM1

Identifier: GO:1905719
Synonyms: protein localisation in perinuclear region of cytoplasm; protein localisation to perinuclear region of cytoplasm; protein localization in perinuclear region of cytoplasm; protein localization to perinuclear cytoplasm
Parent terms: is a intracellular protein localization
